microRNA set: HNRNPH1P1
Species: Homo sapiens
Database: miEAA, NPInter mature

microRNAs (1):
hsa-miR-4662a-3p
